# proline import across plasma membrane

Organism: Escherichia coli K-12
Source: Gene Ontology annotations
Aspect: biological process
Evidence codes: IBA biological aspect of ancestor; IDA direct assay; IMP mutant phenotype

The directed movement of proline from outside of a cell into the cytoplasmic compartment.

Genes annotated directly (1):
- proP (osmolyte:H(+) symporter ProP): acts upstream of or within, IDA PMID:10026245; IDA PMID:3049595; IMP PMID:6355059 | involved in, IDA PMID:15476391; IBA

Identifier: GO:1905647
Synonyms: proline import into cell
Parent terms: is a proline transmembrane transport; is a amino acid import across plasma membrane
